Cell type: Glial cell, Cerebral cortex
Species: Mus musculus
Database: CellMarker 2.0
Cell Ontology: CL:0000125
Papers: Individual human cortical progenitors can produce excitatory and inhibitory neurons. Nature 2021 (PMID 34912114)
Tissue: Cerebral cortex
Condition: normal

Marker genes (3):
- Gfap (glial fibrillary acidic protein): experiment (PMID 34912114)
- Olig2 (oligodendrocyte transcription factor 2): experiment (PMID 34912114)
- Sox9 (SRY (sex determining region Y)-box 9): experiment (PMID 34912114)
